# Axillary lymphadenopathy

Organism: Homo sapiens
Source: Human Phenotype Ontology gene annotations

Enlarged lymph node located in the axillary region (armpit).

Genes with this phenotype in their diseases (6):
- ISG15 (ISG15 ubiquitin like modifier): Mendelian susceptibility to mycobacterial diseases due to complete ISG15 deficiency (OMIM:616126, 1/3)
- NCF2 (neutrophil cytosolic factor 2): granulomatous disease, chronic, autosomal recessive, cytochrome b-positive, type 2 (OMIM:233710, 1/1)
- DCLRE1C (DNA cross-link repair 1C): Omenn syndrome (OMIM:603554, 3/3)
- RAG2 (recombination activating 2): Omenn syndrome (OMIM:603554, 3/3)
- IRF1 (interferon regulatory factor 1): immunodeficiency 117 (OMIM:620668, 1/2)
- RAG1 (recombination activating 1): Omenn syndrome (OMIM:603554, 3/3)

Identifier: HP:0034752
Parent terms: is a Lymphadenopathy
